Gene list: maxillary sinus squamous cell carcinoma
Species: Homo sapiens
Database: Harmonizome dataset DISEASES Text-mining Gene-Disease Association Evidence Scores
Set type: disease
Association: gene-disease associations from automated text-mining of biomedical literature
Measurement: association by text-mining

Genes (16):
TAGLN2 TAPBP PPP1CB SIL1 PPP1CA LDHB MTDH CANX ANKRD11 PNP CALR HDAC1 BAX GSTP1 TYMS TP53
